Organism: Mus musculus
Source: RegNetwork

Targets (9):
Arrb1, Itch, Notch1, Notch4, Notch3, Notch2, Ncstn, Psenen, Dner

Regulator: Dtx1 (deltex 1, E3 ubiquitin ligase)
